# ZNHIT1

Organism: Homo sapiens
Source: miEAA, miRTarBase mature

microRNAs (1):
- hsa-miR-26b-5p
